# long QT syndrome 12

Organism: Mus musculus
Source: Alliance of Genome Resources disease annotations
Evidence codes: IEA electronic annotation

A long QT syndrome that has material basis in dominant inheritance of mutation in the SNTA1 gene on chromosome 20q11.21.

Associated genes (1):
- Snta1 (syntrophin, acidic 1): implicated via orthology, IEA based on SNTA1 (Hsa)

Identifier: DOID:0110653
Synonyms: LQT12; SNTA1-RELATED CONDITION
Parent terms: is a autosomal dominant disease; is a long QT syndrome
